Organism: Drosophila melanogaster
Source: FlyBase gene groups

Members (2):
- CG13667 (uncharacterized protein)
- dare (defective in the avoidance of repellents)

Gene group: Iron-sulfur protein oxidoreductases (OXRFES)
Identifier: FBgg0002076
Parent terms: subgroup of Oxidoreductases (OXR)
